Organism: Candida parapsilosis CDC317
Source: Gene Ontology annotations
Aspect: molecular function
Evidence codes: IEA electronic annotation

Genes annotated directly (1):
- CPAR2_502150 (uncharacterized protein): enables, IEA

GO term: inositol oxygenase activity
Catalysis of the reaction: myo-inositol + O2 = D-glucuronate + H2O + H+.
Identifier: GO:0050113
Synonyms: myo-inositol oxygenase activity
Parent terms: is a monooxygenase activity; is a oxidoreductase activity, acting on single donors with incorporation of molecular oxygen
